Organism: Homo sapiens
Source: SignatureDB (Staudt laboratory)

Genes (9):
DUSP1, EGR1, FOS, FOSB, JUN, JUNB, KLF6, SIK1, ZFP36

Set: IMMEDIATE EARLY
